# resistance to chemicals: decreased (3,4,5-trimethoxybenzyl isothiocyanate))

Organism: Saccharomyces cerevisiae S288C
Source: Saccharomyces Genome Database phenotype annotations

Genes whose perturbation gives this phenotype (7):
- ARP3 (actin-related protein 3): null, heterozygous diploid, systematic mutation set PMID:24374339
- RET1 (DNA-directed RNA polymerase III core subunit RET1): null, heterozygous diploid, systematic mutation set PMID:24374339
- RPC53 (DNA-directed RNA polymerase III subunit C53): null, heterozygous diploid, systematic mutation set PMID:24374339
- RPL33A (60S ribosomal protein eL33 RPL33A): null, heterozygous diploid, systematic mutation set PMID:24374339
- RRN6 (Rrn6p): null, heterozygous diploid, systematic mutation set PMID:24374339
- RSC58 (Rsc58p): null, heterozygous diploid, systematic mutation set PMID:24374339
- RSC9 (Rsc9p): null, heterozygous diploid, systematic mutation set PMID:24374339

Parent terms: is a resistance to chemicals: decreased
